Organism: Homo sapiens
Source: Comparative Toxicogenomics Database

Therapeutic target genes (3):
- SOD1 (superoxide dismutase 1): PMID 19074809
- ICAM1 (intercellular adhesion molecule 1): PMID 10485912
- ACE2 (angiotensin converting enzyme 2): PMID 31380462

Marker or mechanism genes (11):
- VEGFA (vascular endothelial growth factor A): PMID 11978667, 15788408, 20577866
- INS2: PMID 30463601
- SERPINA3K: PMID 19324842
- SIRT1 (sirtuin 1): PMID 24894401
- GAD2 (glutamate decarboxylase 2): PMID 21412422
- THBS1 (thrombospondin 1): PMID 17117553
- CRP (C-reactive protein): PMID 20012460
- CASP3 (caspase 3): PMID 20654064
- AGT (angiotensinogen): PMID 15387897
- AGTR1 (angiotensin II receptor type 1): PMID 16601577
- PON1 (paraoxonase 1): PMID 20012460, 9661650

Disease: Diabetic Retinopathy
Identifier: MESH:D003930
